Organism: Homo sapiens
Source: Rat Genome Database Pathway Ontology annotations
Evidence codes: EXP inferred from experiment

Genes annotated directly: EXP from SMPDB (5):
- AARS2 (alanyl-tRNA synthetase 2, mitochondrial)
- PC (pyruvate carboxylase)
- AGXT (alanine--glyoxylate aminotransferase)
- AARS1 (alanyl-tRNA synthetase 1)
- GPT (glutamic--pyruvic transaminase)

Pathway: primary hyperoxaluria type 1 pathway
Hyperoxaluria results from alteration in the glyoxylate metabolic pathway. Type 1 is due to mutations in the alanine-glyoxylate aminotransferase (AGXT) enzyme.
Identifier: PW:0001782
Synonyms: primary hyperoxaluria type 1 disease pathway
Parent terms: is a primary hyperoxaluria pathway
